# MP_ABNORMAL_LIVER_CHOLESTEROL_LEVEL

Organism: Mus musculus
Source: MSigDB 2026.2.Mm, Mammalian Phenotype Ontology

aberrant amount in the liver of the principal sterol of vertebrates and the precursor of many steroids, including bile acids and steroid hormones; it is a component of the plasma membrane lipid bilayer and of plasma lipoproteins and can be found in all animal tissues

Members (64):
2010003K11Rik, Abcg1, Acot12, Acot13, Acsm3, Apof, Arv1, Atp10a, C1qtnf1, C1qtnf12, C1qtnf2, Ces1g, Ces2a, Cyp2c70, Dbi, Dennd5b, Dgat1, Dhcr7, Dnajc15, Epm2a, Fabp6, Fhip2b, Foxo1, Gpat3, Gramd1c,
Hmgcr, Ilrun, Ldlr, Lep, Lexis1, Lipa, Lncenc1, Lrp6, Mir122, Mttp, Ndufa1, Npc1, Npc1l1, Npc2, Nr1d1, Nr1h3, Nr1h4, Nwd1, Or4m1, Osmr, P2ry13, Pex1, Pex2, Pon3, Ppard,
Ralgapa1, Rgn, Sar1b, Scp2, Serac1, Sik3, Sirt3, Slc25a47, Slc27a5, Srebf1, Srebf2, Stard10, Stard3, Wdfy2

Exact source: MP:0012776
